Pelophylax ridibundus: curated Gene Ontology annotations
Source: UniProt-GOA
Evidence codes: EXP inferred from experiment; IDA direct assay; ISS sequence or structural similarity

Golgi apparatus (cellular component, GO:0005794)
- P45883 (Acyl-CoA-binding protein homolog): located in, ISS

endoplasmic reticulum (cellular component, GO:0005783)
- P45883: located in, ISS

extracellular region (cellular component, GO:0005576)
- P86024 (Brevinin-2Rc): located in, IDA PMID:28012108
- P86019 (Ranatuerin-2R): located in, EXP PMID:18855342; located in, EXP PMID:28012108
- P86157 ([Thr6]-bradykinin RA-11): located in, EXP PMID:18855342; located in, EXP PMID:28012108
- P23260 (Neuromedin-C): located in, ISS
- P86153 (Brevinin-2Ef): located in, EXP PMID:28012108; located in, EXP PMID:18855342
- P86022 (Brevinin-2Ra): located in, IDA PMID:28012108
- P86025 (Brevinin-2Rd): located in, IDA PMID:28012108
- P86154 (Brevinin-2Eg): located in, EXP PMID:28012108; located in, EXP PMID:18855342
- P86026 ([Asn3,Lys6,Phe13]3-14-bombesin): located in, IDA PMID:28012108
- pomc (Pro-opiomelanocortin): located in, ISS
- P86151 (Brevinin-2Ec): located in, EXP PMID:18280749; located in, EXP PMID:18855342; located in, IDA PMID:28012108
- C0HL01 (Brevinin-2Rg): located in, IDA PMID:28012108
- P86018 (Esculentin-1R): located in, EXP PMID:18855342; located in, IDA PMID:28012108
- P86152 (Brevinin-2Ej): located in, IDA PMID:28012108
- C0HL05 (Temporin-1R): located in, IDA PMID:28012108
- P86021 (Esculentin-2Rb): located in, EXP PMID:18855342; located in, IDA PMID:28012108
- C0HL00 (Brevinin-2Rf): located in, IDA PMID:28012108
- C0HL02 (Brevinin-2Rj): located in, IDA PMID:28012108
- P86150 (Brevinin-1Ecb): located in, IDA PMID:28012108
- P86016 (Esculentin-2R): located in, EXP PMID:18855342; located in, EXP PMID:28012108
- C0HKZ9 (Brevinin-2Re): located in, IDA PMID:28012108
- P86017 (Esculentin-2Ra): located in, EXP PMID:18855342; located in, IDA PMID:28012108
- P86020 (Ranatuerin-2Ra): located in, EXP PMID:28012108; located in, EXP PMID:18855342
- P86027 (Brevinin-1R): located in, EXP PMID:28012108; located in, EXP PMID:18855342
- P86149 (Brevinin-1E): located in, EXP PMID:18280749; located in, EXP PMID:18855342; located in, IDA PMID:28012108
- P86028 (Brevinin-1Ra): located in, EXP PMID:18855342; located in, EXP PMID:18280749; located in, EXP PMID:28012108
- C0HL03 (Brevinin-2Rh): located in, IDA PMID:28012108
- P86156 (Bradykinin RL-16-1): located in, EXP PMID:18855342; located in, EXP PMID:28012108
- P86155 (Esculentin-1a/b): located in, EXP PMID:18855342; located in, EXP PMID:28012108
- P86023 (Brevinin-2Rb): located in, IDA PMID:28012108
- C0HL04 (Brevinin-2Rk): located in, IDA PMID:28012108
- C0HL06 (Temporin-1Re): located in, IDA PMID:28012108

adenylate cyclase-activating G protein-coupled receptor signaling pathway (biological process, GO:0007189)
- vip (Vasoactive intestinal peptide): involved in, ISS
- adcyap1 (Glucagon family neuropeptides): involved in, ISS

cGMP biosynthetic process (biological process, GO:0006182)
- P09196 (Natriuretic peptides A): acts upstream of, ISS

mRNA stabilization (biological process, GO:0048255)
- vip: involved in, ISS

prolactin secretion (biological process, GO:0070459)
- vip: involved in, ISS

receptor guanylyl cyclase signaling pathway (biological process, GO:0007168)
- P09196: involved in, ISS

neuropeptide hormone activity (molecular function, GO:0005184)
- vip: enables, ISS
- adcyap1: enables, ISS

pituitary adenylate cyclase activating polypeptide activity (molecular function, GO:0016521)
- adcyap1: enables, ISS

type 1 vasoactive intestinal polypeptide receptor binding (molecular function, GO:0031891)
- vip: enables, ISS
- adcyap1: enables, ISS

type 2 vasoactive intestinal polypeptide receptor binding (molecular function, GO:0031892)
- adcyap1: enables, ISS
